Organism: Schizosaccharomyces pombe
Source: Gene Ontology annotations
Aspect: molecular function
Evidence codes: IBA biological aspect of ancestor; IEA electronic annotation

Genes annotated directly (1):
- myr1 (N-myristoyltransferase 1): enables, IEA; IBA

GO term: glycylpeptide N-tetradecanoyltransferase activity
Catalysis of the reaction: tetradecanoyl-CoA + glycyl-peptide = CoA + N-tetradecanoylglycyl-peptide.
Identifier: GO:0004379
Synonyms: N-myristoyltransferase activity
Parent terms: is a myristoyltransferase activity
